MM1S HAEMATOPOIETIC AND LYMPHOID TISSUE
Homo sapiens, Enrichr library Cancer Cell Line Encyclopedia

Set type: genes highly expressed in a cancer cell line relative to other lines
Resource: https://portals.broadinstitute.org/ccle/home

Genes (209):
SEPTIN1, ACOXL, ADAM28, ADAM8, ADORA2A, AFF1, ALOX12P2, AMPD1, ANKRD12, ANKRD23, ANKRD36BP2, ANKRD39, APOL5, ARID5A, BARX2, BCL2L11, BEST3, BIN2, BMP8A, BTG2, BTN2A2, CACTIN, CASP10, CBLN2, CCDC110,
CCL4, CCR1, CCR10, CCR2, CCR3, CCR5, CD200R1, CD28, CD300A, CD48, CDV3, CHMP4B, CHRM3, CLEC7A, CRYBB1, CSF2RB, CTC1, CX3CR1, CXCR3, CXXC4, CYP26A1, CYSLTR1, CYTIP, DENND1B, DERL3,
DGKG, DNAAF6, ELL, FAM174C, FAM187B, FCMR, FOXO3, GAS2, GIMAP8, GPR63, GPRC5D, GPRIN3, GSX1, GUCY1A1, GUSBP11, GVINP1, H1-3, HBB, HBD, HDAC8, HEMGN, HSH2D, ICOSLG, IGF1, IGLL3P,
IGLV2-14, IGLV6-57, IKZF3, IL10RA, IL12RB1, IL16, IL23A, IL36A, IL6R, INPP4A, IRF4, IRF5, ITGA8, ITGB7, IZUMO4, JAKMIP1, JCHAIN, JSRP1, KCNA3, KCNN3, KLHL6, KRTAP5-9, LAMP5, LAX1, LDLRAP1,
LEFTY2, LHX8, LILRB4, LIME1, LOC100131733, LOC100271832, LOC100287598, LOC100287814, LOC100505920, LOC100506406, LOC100506972, LOC100507570, LOC154872, LOC285463, LOC285972, LOC728743, LRWD1, LY9, MAF, MAGEC3, MAGI2, MANEA, MAP2K7, MDS2, MOB3A,
MORC1, MYOM2, MZB1, NDNF, NLRP5, NLRP7, NOD2, NXPE3, OMD, OR2L13, P2RY10, PACSIN1, PBXIP1, PCP4, PDK1, PDLIM3, PIM2, PLA2G15, PLXNC1, PM20D1, PPP1R16B, PRDM1, PRDM5, PRDM9, PRKD3,
PTK2B, PVALB, RAB24, RAB30, RAB36, RASGEF1B, RASSF4, RASSF5, RFPL3S, RGS1, RGS6, RRP1, RSPH4A, SCNN1B, SCNN1G, SELPLG, SEMA4A, SLAMF7, SLC19A1, SLC25A42, SLC25A53, SLC9A9, SMC1A, SNAI3, SNHG9,
SNX29, SOX14, SPINK2, ST6GAL1, STARD5, SUB1, SYCP3, TAFA5, TCN2, TEC, TENT5C, TEX9, TIGIT, TLR7, TMEM109, TMEM255A, TMPRSS15, TNFRSF13B, TNFRSF17, TOR3A, TRAT1, TRIM61, TRPV3, TXNDC11, UBE2J1,
UBE2QL1, UGT2B15, UGT2B17, UNC13C, WSCD1, XCR1, ZBP1, ZNF215, ZNF800
